Organism: Xenopus laevis
Source: Alliance of Genome Resources disease annotations
Evidence codes: IEA electronic annotation

Associated genes (2):
- cntn1.L (contactin 1 L homeolog): implicated via orthology, IEA based on CNTN1 (Hsa)
- cntn1.S (contactin 1 S homeolog): implicated via orthology, IEA based on CNTN1 (Hsa)

Disease: Compton-North congenital myopathy
A congenital myopathy that has material basis in homozygous mutation in the CNTN1 gene on chromosome 12q12 and that is characterized antenatally, by fetal akinesia, intrauterine growth restriction and polyhydramnios, and, following birth, by severe neonatal hypotonia, severe generalized skeletal, bulbar and respiratory muscle weakness, multiple flexion contractures, and normal creatine kinase serum levels.
Identifier: DOID:0080101
Synonyms: CMYO12; CMYP12; CNTN1-RELATED CONDITION; congenital myopathy 12; MYPCN
Parent terms: is a autosomal recessive disease; is a physical disorder; is a congenital myopathy; is a congenital myasthenic syndrome
